Organism: Xenopus laevis
Source: Gene Ontology annotations
Aspect: biological process
Evidence codes: ISS sequence or structural similarity

Genes annotated directly (3):
- bag6.L (BAG cochaperone 6 L homeolog): acts upstream of or within, ISS
- bag6.S (BAG cochaperone 6 S homeolog): acts upstream of or within, ISS
- n4bp1.L (nedd4 binding protein 1 L homeolog): acts upstream of or within, ISS

GO term: negative regulation of proteasomal ubiquitin-dependent protein catabolic process
Any process that stops, prevents, or reduces the frequency, rate or extent of the breakdown of a protein or peptide by hydrolysis of its peptide bonds, initiated by the covalent attachment of ubiquitin, and mediated by the proteasome.
Identifier: GO:0032435
Synonyms: down regulation of proteasomal ubiquitin-dependent protein catabolic process; down-regulation of proteasomal ubiquitin-dependent protein catabolic process; downregulation of proteasomal ubiquitin-dependent protein catabolic process
Parent terms: is a regulation of proteasomal ubiquitin-dependent protein catabolic process; is a negative regulation of proteasomal protein catabolic process; is a negative regulation of ubiquitin-dependent protein catabolic process
Regulates: negatively regulates proteasome-mediated ubiquitin-dependent protein catabolic process
